myoblast migration
Homo sapiens, miEAA, miRPathDB GO Biological process mature

microRNAs (3):
hsa-miR-149-5p, hsa-miR-30b-5p, hsa-miR-144-3p
